Organism: Homo sapiens
Source: DoRothEA, low-confidence levels D and E
Confidence scale: A (highest, curated) to E (lowest, predicted from motifs or co-expression)

Confidence E, positive mode of regulation (385):
ABL2, ACBD3, ADAMTS4, ADISSP, ADNP2, AEBP2, AFF4, AGO2, AKAP12, AKIRIN1, ALG1, ALKBH4, AMD1, AMMECR1L, ANKRD37, AP5S1, ARID5A, ARID5B, ARIH1, ARL13B, ARL5A, ARL5B, ARMCX3, ARRDC3, ATF3,
ATP11C, ATP13A3, ATP1B3, ATXN7, B3GALNT2, B3GNT5, BACH1, BCAS2, BCL10, BCLAF1, BDKRB1, BDKRB2, BDP1, BHLHE40, BMP2, BTG1, BTG3, C2orf69, C9orf72, CAMSAP2, CCDC51, CCDC59, CCDC9, CCN1, CCNH,
CCNK, CCNL1, CCNT1, CD55, CDC37L1, CDC42SE1, CDK17, CDK2, CDR2, CDV3, CFAP97, CHD1, CHIC2, CHMP6, CHORDC1, CHSY1, CLDND1, CNN3, CNP, CNPPD1, COMMD9, COQ10B, CORO1B, CPEB4, CPNE8,
CREM, CRY1, CSNK1E, CSRNP1, CTTNBP2NL, DBNL, DCUN1D3, DDIT3, DDX18, DDX21, DDX27, DDX3X, DDX47, DENND4A, DNAJB4, DNAJB9, DNAJC2, DNAJC27, DNTTIP2, DONSON, DUSP16, DUSP5, DUSP8, DYRK3, EGR3,
EIF2AK3, EIF4A1, ELF1, ELL2, ELOVL5, EPN1, ERF, ERN1, ERO1A, ESYT2, ETF1, ETNK1, ETS2, ETV3, FAM131A, FAM177A1, FAM91A1, FAS, FNIP2, FOSB, FOSL1, FOSL2, FYTTD1, G3BP2, GCH1,
GEM, GNA13, GOLPH3, GOLT1B, GPCPD1, GPR137, GPR3, GPRC5A, GTPBP1, GZF1, HAPSTR1, HECA, HECTD3, HIF1A, HIPK1, HIPK3, HIVEP2, HNRNPA3, HSPA13, HSPA4L, HSPH1, IFRD1, IL4R, ING1, INTS6,
IPMK, IRF2BP2, ITPRIP, IVNS1ABP, JMJD1C, JMJD6, JOSD1, KAT6A, KCNE4, KDM6B, KDM7A, KLF10, KLF11, KLHL15, LARP1B, LARP4, LATS2, LIMS1, LIN7C, LONRF1, LRRC8B, LYSMD3, MAFF, MAK16, MALT1,
MAN2A1, MAP3K13, MAP4K5, MAPK1IP1L, MAPK6, MCL1, MED13, MIMS1, MRPS34, MXD1, NAF1, NAP1L5, NCOA7, NDEL1, NECAP1, NFE2L2, NFIL3, NFKBIZ, NKRF, NLRX1, NMD3, NOCT, NOP58, NR2F6, NR4A2,
NR4A3, NRBF2, NSUN4, NUDT18, NUDT22, NUFIP2, NUP153, NUP58, NUP98, NXT1, OSGIN2, OTUD4, OTULIN, OXLD1, PALM2AKAP2, PAQR3, PARS2, PDE4D, PDK1, PELI1, PER2, PGAP1, PGM2, PGP, PHF13,
PICALM, PIGA, PIK3C2A, PIM1, PIP5K1A, PITPNB, PLAUR, PLEKHA1, PLEKHG1, PLK3, PNPLA8, PNRC1, PNRC2, PPIL4, PPP1R15B, PPP2CA, PPP2R2A, PPRC1, PPTC7, PRPF38A, PTGS2, PTP4A1, RAB21, RAB5A, RANBP2,
RAP1B, RBKS, RBM15, RBM7, RBMS1, RCAN1, REL, REPIN1, RGPD5, RIPK2, RLF, RLIM, RND3, RNF122, RNF138, RNF19A, RNMT, RNPEPL1, RPUSD1, RSRC2, RYBP, SAC3D1, SAV1, SCAF4, SCML1,
SDE2, SEC24B, SEH1L, SELE, SERP1, SERPINB9, SFPQ, SH3RF1, SIAH1, SIK2, SINHCAF, SKIL, SLC19A2, SLC20A1, SLC25A25, SLC25A32, SLC25A33, SLC2A3, SLC30A7, SLC33A2, SLC39A14, SLC71A1, SLC7A5, SMC5, SMNDC1,
SMUG1, SNAPC1, SNRK, SNX17, SNX25, SOCS3, SPRED2, SRF, SRGN, SRSF3, SRSF7, STK32C, STK38L, STOM, STX12, SYAP1, TACO1, TAF1D, TAF7, TASOR2, TBC1D15, TDG, TEX264, TGFBR1, THBS1,
TIGD5, TIMM23B, TIPARP, TMEM129, TMEM167B, TMEM250, TMEM39A, TMF1, TNFAIP1, TNFRSF10A, TNFRSF10B, TNFRSF10D, TOP1, TPM4, TRA2B, TRAF4, TRIM65, TSC22D2, TSR3, TWF2, TXLNG, U2AF1, UAP1, UBE2B, UBE2D3,
UBE2W, UBL4A, UBQLN1, UBR1, UFM1, UGCG, URM1, UROS, USP12, USP36, USP37, USP5, VAPA, VCPKMT, VMP1, WEE1, WTAP, WWTR1, YBX3, YTHDC1, ZBTB10, ZBTB11, ZC3H15, ZCCHC2, ZDHHC24,
ZFP36, ZFP36L2, ZNF217, ZNF331, ZNF394, ZNF410, ZNF460, ZNF580, ZNF800, ZSWIM6

Transcription factor: ZBTB21 (zinc finger and BTB domain containing 21)
